# PC(18:2(9Z,12Z)/16:0)

Organism: Homo sapiens
Source: Harmonizome dataset HMDB Metabolites of Enzymes
Set type: metabolite
Association: protein-metabolite associations by manual literature curation
Measurement: association by literature curation

Genes (77):
PLSCR5, LPCAT2, ATP10A, PLTP, PEMT, PLD6, SGMS2, PLA2G4D, PCYT1A, PLSCR4, PLA2G2D, PCTP, PLD2, PEBP1, CHKA, PLA2G5, PLSCR2, LCAT, LPCAT1, PLA2G1B, PITPNA, PCYT1B, SGMS1, LRAT, PLA2G2E,
PLD4, PLA2G2C, PLA2G2A, PLA2G12A, PLA2G12B, PLA2G4A, PLA2G4F, CLC, PLA2G3, MOGAT2, ARFGAP1, PITPNM1, ATP11A, ATP8A1, PLA2G4E, PITPNM2, PEBP4, PLSCR3, PLA2G4B, CEPT1, ATP8B2, ATP8A2, ATP8B4, PLA2G4C, PLA2G6,
PLCD3, SCGB1A1, ATP8B3, PITPNB, PLD3, PITPNM3, BDH1, PLSCR1, ATP9A, ATP11C, ABCB4, PLA2G10, ATP10D, LYPLA2, PTDSS1, CHPT1, LPCAT3, APOA5, PLB1, PLA2G15, PLA2G2F, ATP11B, ATP8B1, LYPLA1, PNPLA6,
ATP10B, PLD1

Link: http://www.hmdb.ca/metabolites/HMDB08133
